Gene list: CLIC5 IDG ionchannel ARCHS4 coexpression
Species: Homo sapiens
Database: Enrichr library ARCHS4 IDG Coexp
Set type: genes whose expression correlates most with the named gene across public RNA-seq samples
Resource: http://amp.pharm.mssm.edu/archs4

Genes (299):
ABLIM2, ABRA, AC013461.1, ACHE, ACO2, ACTA1, ACTN2, ACTN3, ADGRF5, ADPRHL1, ADSS1, AGER, AGL, AK1, ALPK3, AMPD1, ANKRD2, ANKRD23, APOBEC2, AQP1, ART1, ART3, ASB10, ASB11, ASB12,
ASB15, ASB2, ASB5, ATP2A1, ATP2A2, BIN1, BTBD1, C10orf71, CA3, CACNA1S, CACNB1, CACNG1, CACNG6, CALML6, CAND2, CAP2, CAPN3, CASQ1, CASQ2, CAV3, CCDC69, CFL2, CH17-472G23.4, CHRNA10, CKM,
CKMT2, CLCN1, CMBL, CMYA5, COL4A3, COL4A4, COQ8A, CORO6, COX6A2, COX7A1, CPT1B, CSRP3, CTNNA3, CTXN3, CYB5R1, DCAF6, DDIT4L, DES, DHRS7C, DMPK, DNASE1L1, DUSP13B, DUSP26, DUSP29, DUSP3,
DYRK1B, EEF1A2, EMP2, ENO3, ENTREP1, EPAS1, ESRRA, F8, FABP3, FBP2, FBXO32, FBXO40, FHL1, FHL3, FILIP1, FILIP1L, FITM1, FLNC, FMO2, FXYD1, FYCO1, GAMT, GOT1, GPD1L, GYS1,
HHATL, HJV, HRC, HSPB2-C11orf52, HSPB6, HSPB7, HSPB8, IDI2, IP6K3, JPH1, JPH2, KBTBD12, KBTBD13, KCNJ11, KCNJ12, KCNS3, KIF13A, KIF1C, KLHL30, KLHL31, KLHL34, KLHL38, KLHL40, KLHL41, LBX1,
LDB3, LDHD, LMCD1, LMO7, LMOD2, LRRC14B, LRRC2, LRRC20, LRRC30, LRRC39, MACROD1, MAMSTR, MAP4, MAST2, MB, MFN2, MLIP, MSS51, MUSTN1, MYADML2, MYBPC1, MYBPC2, MYF6, MYH1, MYH14,
MYH2, MYH7, MYL1, MYL11, MYL2, MYL3, MYLK2, MYLK4, MYO18A, MYO18B, MYOM1, MYOM2, MYOM3, MYOT, MYOZ1, MYOZ2, MYOZ3, MYPN, NDUFS1, NEB, NEXN, NFE2L1, NIPSNAP2, NMRK2, NNT,
NPY6RP, NR3C2, NRAP, NT5C1A, OBSCN, OGDH, OPTN, PACSIN3, PADI2, PDE4DIP, PDK2, PDLIM3, PDLIM5, PERM1, PFKFB1, PFKM, PGAM2, PGM1, PGM5, PHKA1, PHKG1, PKIA, PLA2G4F, PLCD4, PLN,
PLPP7, POPDC2, POPDC3, PPDPFL, PPP1R1A, PPP1R27, PPP1R3A, PPP1R3B, PPP1R3C, PRKAA2, PRKAG3, PRKG1, PROB1, PTP4A3, PTPRB, PYGM, RAD23A, RBM24, RHOBTB1, RORC, RP11-451G4.2, RP11-766F14.2, RPL3L, RPL7P3, RRAD,
RTN2, RYR1, S100A1, SAMD4A, SCN1B, SCN4A, SEMA6C, SFTPA1, SFTPA2, SFTPC, SGCA, SGCD, SGCG, SH3BGR, SHISA4, SLC20A2, SLC25A12, SLC25A4, SLN, SMCO1, SMOC2, SMPX, SMTNL1, SMTNL2, SMYD1,
SNTA1, SPEG, SPTB, SRL, STAC3, STBD1, STYXL2, SVIL, SYNM, SYNPO, SYNPO2, SYNPO2L, SYPL2, TACC2, TBX15, TCAP, TCEA3, TMEM38A, TMEM52, TMOD4, TNNC1, TNNC2, TNNI1, TNNI2, TNNT1,
TNNT3, TNS1, TPM2, TRAK1, TRDN, TRIM54, TRIM63, TRIM7, TRIP10, TTN, TXLNB, UBR3, UCP3, UNC45B, USP13, VGLL2, WI2-1896O14.1, XIRP1, XIRP2, YBX3, YIPF7, ZBTB47, ZNF106, ZYG11B
